Organism: Arabidopsis thaliana
Source: Gene Ontology annotations
Aspect: biological process
Evidence codes: IDA direct assay; IMP mutant phenotype

Genes annotated directly (3):
- AT5G18200 (putative galactose-1-phosphate uridyltransferase): acts upstream of or within, IDA PMID:16519510
- SPX1 (SPX domain-containing protein 1): acts upstream of or within, IMP PMID:18315545
- SPX3 (SPX domain protein 3): acts upstream of or within, IMP PMID:18315545

GO term: positive regulation of cellular response to phosphate starvation
Any process that activates or increases the frequency, rate or extent of cellular response to phosphate starvation.
Identifier: GO:0080040
Parent terms: is a positive regulation of response to nutrient levels; is a positive regulation of cellular process; is a regulation of cellular response to phosphate starvation
Regulates: positively regulates cellular response to phosphate starvation
